argininosuccinate lyase activity
Saccharomyces cerevisiae S288C, Gene Ontology annotations

Catalysis of the reaction: N-(L-arginino)succinate = fumarate + L-arginine.

Identifier: GO:0004056
Parent terms: is a amidine-lyase activity
Aspect: molecular function
Evidence codes: IBA biological aspect of ancestor; IDA direct assay; IEA electronic annotation; RCA reviewed computational analysis

Genes annotated directly (1):
- ARG4 (argininosuccinate lyase ARG4): enables, IDA PMID:4578972; IEA; IBA; RCA (part of L-arginine biosynthetic process; occurs in cytosol; has input (N(omega)-L-arginino)succinate(1-); has output fumarate(2-); has output L-argininium(1+))
